# Pituitary dwarfism

Organism: Homo sapiens
Source: Human Phenotype Ontology gene annotations

A type of reduced stature with normal proportions related to dysfunction of the pituitary gland related to either an isolated defect in the secretion of growth hormone or to panhypopituitarism, i.e., a deficit of all the anterior pituitary hormones.

Genes with this phenotype in their diseases (10):
- FOXA2 (forkhead box A2): Combined pituitary hormone deficiencies, genetic forms (ORPHA:95494, occasional)
- GH1 (growth hormone 1): isolated growth hormone deficiency type II (OMIM:173100); short stature due to growth hormone qualitative anomaly (OMIM:262650)
- GLI2 (GLI family zinc finger 2): Combined pituitary hormone deficiencies, genetic forms (ORPHA:95494, occasional)
- HESX1 (HESX homeobox 1): Hypothyroidism due to deficient transcription factors involved in pituitary development or function (ORPHA:226307, occasional); Combined pituitary hormone deficiencies, genetic forms (ORPHA:95494, occasional)
- LHX3 (LIM homeobox 3): Hypothyroidism due to deficient transcription factors involved in pituitary development or function (ORPHA:226307, occasional); non-acquired combined pituitary hormone deficiency with spine abnormalities (OMIM:221750)
- LHX4 (LIM homeobox 4): Hypothyroidism due to deficient transcription factors involved in pituitary development or function (ORPHA:226307, occasional); short stature-pituitary and cerebellar defects-small sella turcica syndrome (OMIM:262700); Combined pituitary hormone deficiencies, genetic forms (ORPHA:95494, occasional)
- OTX2 (orthodenticle homeobox 2): Combined pituitary hormone deficiencies, genetic forms (ORPHA:95494, occasional)
- POU1F1 (POU class 1 homeobox 1): Hypothyroidism due to deficient transcription factors involved in pituitary development or function (ORPHA:226307, occasional); Combined pituitary hormone deficiencies, genetic forms (ORPHA:95494, occasional)
- PROP1 (PROP paired-like homeobox 1): Hypothyroidism due to deficient transcription factors involved in pituitary development or function (ORPHA:226307, occasional); Combined pituitary hormone deficiencies, genetic forms (ORPHA:95494, occasional); Non-acquired panhypopituitarism (ORPHA:90695, occasional)
- SOX3 (SRY-box transcription factor 3): panhypopituitarism, X-linked (OMIM:312000); Non-acquired panhypopituitarism (ORPHA:90695, occasional)

Identifier: HP:0000839
Parent terms: is a Short stature
